microRNA set: TSPYL1
Species: Homo sapiens
Database: miEAA, NPInter precursor

microRNAs (1):
- hsa-mir-1260b
